Disease: retinitis pigmentosa 32
Species: Rattus norvegicus
Database: Rat Genome Database disease ontology annotations
Description: A retinitis pigmentosa that has material basis inhomozygous mutation in the CLCC1 gene on chromosome 1p13.
Identifier: DOID:0110355
Synonyms: RP32
Parent terms: is a retinitis pigmentosa
Evidence codes: ISO sequence orthology

Genes annotated directly (1):
- Clcc1 (chloride channel CLIC-like 1): ISO from CTD; ISO from OMIM; ISO from ClinVar PMID:16189710
